Gene list: Astrocyte Brain Human
Species: Homo sapiens
Database: Enrichr library CellMarker 2024
Set type: marker genes of a cell type
Resource: http://bio-bigdata.hrbmu.edu.cn/CellMarker/

Genes (204):
LRRC8A, TRIL, ZFP36, LHFPL6, THBS1, EPAS1, AQP4, MPG, LIX1, IER2, PTGDS, MT1X, SPOCK1, SLC15A2, TTPA, GJA1, BMPR1B, C5AR1, LCAT, SLC4A4, ATP13A4, CNTN1, TRIM66, ALDH1A1, GLI3,
FGFR3, TSPAN12, GJB6, DOK5, ID1, TSPO, LCP1, CPE, ITGA7, VIM, MT3, MT2A, MAFB, EFEMP1, PRRT2, CYBRD1, CST3, ARHGEF26, IL11RA, APOE, SLC39A12, GFAP, NFKBIA, CTH, KIF21A,
RND3, JUND, CA12, ANLN, MBL2, PPP1R3G, ATP1A2, CBS, PAQR6, SLC1A2, PON2, ITGA1, DTNA, SPON1, SGCG, GLUL, RYR3, SEMA6A, RHOB, EEPD1, GRAMD2B, ACSL6, FXYD7, CDC42EP4, CPNE5,
FOS, LRRC3B, SF3A1, IL17A, HGF, HNMT, EGLN3, SERPINA3, HEY1, CASTOR1, TNS1, CHST9, JUNB, DNAJB1, SORCS2, HLA-E, RGMA, LRIG1, ITGB4, PSAP, EDNRB, NTRK2, RASL10A, PRLHR, OLIG2,
SLC39A11, TPCN1, NWD1, TIMP3, P2RY1, L1CAM, AGT, RNF43, MEF2C, GADD45B, ST6GAL2, TBC1D10A, FTH1, OLIG1, PPP1R3C, GASK1B, IL33, FOSB, TSC22D4, CD109, DGKG, SSTR2, CRYAB, RIN2, ACSBG1,
SLC1A3, SLC30A10, TMEM151B, COL12A1, MEN1, DNASE2, KCNIP2, CLU, BTG2, PER1, CD40, HIF1A, HEPACAM, CHI3L1, IQCK, ALDH1L1, NFIA, SLC25A18, SPARCL1, CD80, GPR75, ZFAND5, PCDH15, IGFBP7, NDRG2,
LRP1, NOG, DAND5, EZR, SYNE3, LYPD1, SOX2, HIF3A, JUN, FABP7, GABRB1, KCNH7, IRAG1, LAMB2, GRIA1, CHRDL1, PAPLN, NELL1, CD86, HSPB8, CPVL, SORL1, TOB2, STOX1, RFX4,
SFI1, ID4, TACR1, ALDOC, ZFP36L1, GLIS3, DIO2, PFKFB3, S100B, CD44, SOX9, MTHFD2, NHSL1, DKK3, CASQ1, ITGA6, ZFP36L2, ATP1B2, PLTP, PEA15, APC, PDGFRA, ATF3, SLC14A1, MMD2,
SRPX, ADCYAP1R1, MYL1, BBOX1
